GO term: sensory organ precursor cell fate determination
Species: Gallus gallus
Database: Gene Ontology annotations
Description: The process in which a cell becomes capable of differentiating autonomously into a sensory organ precursor cell regardless of its environment; upon determination, the cell fate cannot be reversed.
Identifier: GO:0016360
Synonyms: sense organ precursor cell fate determination
Parent terms: is a cell fate determination involved in pattern specification; part of sensory organ boundary specification
Aspect: biological process
Evidence codes: IMP mutant phenotype

Genes annotated directly (1):
- SOX2 (SRY-box 2): involved in, IMP (part of internal ear) PMID:23071561
